Organism: Homo sapiens
Source: Harmonizome dataset GeneRIF Biological Term Annotations
Set type: biological term
Association: gene-biological term associations from literature-supported statements describing functions of genes
Measurement: association by literature curation

Genes (7):
- MIR9-1 (microRNA 9-1)
- NEWENTRY
- MIR137 (microRNA 137)
- MIR125B1 (microRNA 125b-1)
- LIN28A (lin-28 RNA binding posttranscriptional regulator A)
- MIR125B2 (microRNA 125b-2)
- MIR125A (microRNA 125a)

Gene list: mir125
